Organism: Homo sapiens
Source: Harmonizome dataset GeneRIF Biological Term Annotations
Set type: biological term
Association: gene-biological term associations from literature-supported statements describing functions of genes
Measurement: association by literature curation

Genes (13):
ACACB, CCL5, CD40, ELAVL1, HLCS, HSPA1A, MCCC2, MIR539, SLC16A1, SLC19A3, SLC5A6, SP1, SP3

Gene set: biotin
An organic heterobicyclic compound that consists of 2-oxohexahydro-1H-thieno[3,4-d]imidazole having a valeric acid substituent attached to the tetrahydrothiophene ring. The parent of the class of biotins. (Chemical Entities of Biological Interest Ontology, CHEBI_15956)
